# prenyltransferase activity

Organism: Nakaseomyces glabratus CBS 138
Source: Gene Ontology annotations
Aspect: molecular function
Evidence codes: IEA electronic annotation

Catalysis of the transfer of a prenyl group from one compound (donor) to another (acceptor).

Genes annotated directly (1):
- CAGL0C03652g: enables, IEA

Further genes annotated to more specific terms (9):
- CAGL0C04257g
- CAGL0E05126g
- CAGL0F03685g
- CAGL0G09823g
- CAGL0J01067g
- CAGL0L07106g
- ERG20 (bifunctional (2E,6E)-farnesyl diphosphate synthase/dimethylallyltranstransferase)
- ERG9 (bifunctional farnesyl-diphosphate farnesyltransferase/squalene synthase)
- RAM2 (bifunctional protein farnesyltransferase/protein geranylgeranyltransferase)

Identifier: GO:0004659
Parent terms: is a transferase activity, transferring alkyl or aryl (other than methyl) groups
Child terms with annotated genes: protein prenyltransferase activity (5); protoheme IX farnesyltransferase activity (1); squalene synthase [NAD(P)H] activity (1); prenyl diphosphate synthase activity (2)
